# StemCell_Lavon10_43genes

Organism: Homo sapiens
Source: GeneSigDB
Tissue: Stem Cell
Study organism: Human
Platform: miRNA Array
Source paper: PMID 20406893, Table1a1

Table 1a. Summary of upregulated miRNAs in SCs and gliomas

Genes (40):
MIR106A, MIR106B, MIR10A, MIR10B, MIR130A, MIR130B, MIR135B, MIR141, MIR155, MIR17, MIR182, MIR183, MIR188, MIR193A, MIR19A, MIR19B1, MIR200C, MIR205, MIR206, MIR208A, MIR20A, MIR21, MIR210, MIR216B, MIR217,
MIR25, MIR296, MIR301A, MIR302A, MIR302B, MIR302C, MIR302D, MIR320A, MIR367, MIR371A, MIR372, MIR373, MIR92A1, MIR93, MIR96
